# negative regulation of GDF15-GFRAL signaling pathway

Organism: Canis lupus familiaris
Source: Gene Ontology annotations
Aspect: biological process
Evidence codes: IEA electronic annotation

Any process that stops, prevents or reduces the frequency, rate or extent of GDF15-GFRAL signaling pathway.

Genes annotated directly (1):
- MMP14 (matrix metallopeptidase 14): involved in, IEA

Identifier: GO:0160145
Parent terms: is a negative regulation of signal transduction; is a regulation of cellular response to stress
Regulates: negatively regulates GDF15-GFRAL signaling pathway
